Organism: Homo sapiens
Source: TFLink, small-scale evidence

Targets (1):
- CDKN1A (cyclin dependent kinase inhibitor 1A): inferred by curator [TRRUST]; PMID 17996705, 29087512

Transcription factor: TAF5 (TATA-box binding protein associated factor 5)
